Organism: Danio rerio
Source: Alliance of Genome Resources disease annotations
Evidence codes: IEA electronic annotation

Associated genes (5):
- acvr1l (activin A receptor, type 1 like): implicated via orthology, IEA based on ACVR1 (Hsa)
- anapc2 (anaphase promoting complex subunit 2): marker via orthology, IEA based on ANAPC2 (Hsa)
- col18a1a (collagen type XVIII alpha 1 chain a): implicated via orthology, IEA based on COL18A1 (Hsa)
- col18a1b (collagen type XVIII alpha 1 chain b): implicated via orthology, IEA based on COL18A1 (Hsa)
- myrf (myelin regulatory factor): implicated via orthology, IEA based on MYRF (Hsa)

Disease: primary angle-closure glaucoma
An angle-closure glaucoma characterized by closure of the anterior chamber angle by an intrinsic defect such that aqueous outflow is blocked and the intraocular pressure becomes inappropriately elevated leading to optic nerve damage and visual field loss. Primary angle-closure glaucoma has symptom progressive peripheral vision loss, decreased vision, and pain, redness, and headache in acute cases. Primary angle closure glaucoma can be caused by anatomically narrow angle, defects in the trabecular meshwork, and iris abnormalities. Primary angle-closure glaucoma has a strong genetic component.
Identifier: DOID:1405
Synonyms: HEREDITARY GLAUCOMA, PRIMARY CLOSED-ANGLE; PCAG; primary closed-angle glaucoma
Parent terms: is a angle-closure glaucoma
